microRNA set: RPL17-C18orf32
Species: Homo sapiens
Database: miEAA, miRTarBase mature

microRNAs (28):
hsa-miR-520e-3p, hsa-miR-20a-5p, hsa-miR-302d-3p, hsa-miR-8075, hsa-miR-520c-3p, hsa-miR-519d-3p, hsa-miR-520b-3p, hsa-miR-29a-5p, hsa-miR-520a-3p, hsa-miR-4796-3p, hsa-miR-802, hsa-miR-302c-3p, hsa-miR-302a-3p, hsa-miR-17-5p, hsa-miR-372-3p, hsa-miR-548ah-5p, hsa-miR-106b-5p, hsa-miR-302e, hsa-miR-106a-5p, hsa-miR-302b-3p, hsa-miR-520d-3p, hsa-miR-4803, hsa-miR-526b-3p, hsa-miR-512-3p, hsa-miR-3609,
hsa-miR-20b-5p, hsa-miR-373-3p, hsa-miR-93-5p
